Factor: ARRB1 (arrestin beta 1) (part 1 of 3)
Species: Homo sapiens
Database: GTRD 20.06
Method: at least one ChIP-seq meta-cluster of the factor in the promoter, -1000 to +100 bp from the transcription start site

Bound genes (6930):
AAAS, AAGAB, AAMDC, AAR2, AARS2, AARSD1, AASDH, AASDHPPT, AASS, AATF, ABCA11P, ABCA13, ABCA15P, ABCA17P, ABCA3, ABCA5, ABCB10, ABCB9, ABCC10, ABCC13, ABCC5, ABCD3, ABCD4, ABCE1, ABCF1,
ABCF2, ABCF3, ABHD10, ABHD12, ABHD13, ABHD14A, ABHD14A-ACY1, ABHD14B, ABHD16A, ABHD18, ABHD4, ABHD5, ABI2, ABLIM1, ABR, ABRAXAS2, ABT1, ABTB2, AC002511.1, AC004771.3, AC004771.4, AC005096.1, AC005154.4, AC005332.1, AC005342.1,
AC005614.1, AC005696.1, AC005837.4, AC006116.9, AC006205.1, AC006581.2, AC006947.1, AC007250.1, AC007491.1, AC007637.1, AC007881.3, AC008083.3, AC008443.4, AC008494.3, AC008572.1, AC008686.1, AC008734.2, AC008735.1, AC008735.2, AC008764.6, AC008897.2, AC009118.1, AC009126.1, AC009133.2, AC009163.7,
AC009309.1, AC009403.2, AC009495.3, AC009522.1, AC010198.1, AC010271.2, AC010319.3, AC010336.1, AC010504.1, AC010542.5, AC010761.5, AC010761.6, AC011374.1, AC011445.2, AC011466.1, AC011500.3, AC011815.1, AC012150.1, AC012313.7, AC012313.9, AC012358.3, AC012615.1, AC013394.1, AC015726.2, AC015795.1,
AC015802.4, AC015845.2, AC015849.2, AC016257.1, AC016738.1, AC020765.2, AC021016.3, AC022146.2, AC022154.1, AC022509.3, AC022509.4, AC023310.4, AC023389.1, AC023509.3, AC023790.2, AC025048.1, AC025262.1, AC025287.2, AC026191.1, AC027031.1, AC027031.2, AC027644.3, AC034102.3, AC044849.1, AC048341.2,
AC053503.5, AC064807.3, AC067930.1, AC068196.1, AC068205.2, AC068418.1, AC068473.5, AC068724.1, AC069185.1, AC073050.1, AC073389.1, AC074044.1, AC078846.1, AC079305.1, AC080013.5, AC083843.2, AC083880.1, AC084082.1, AC084398.2, AC087752.3, AC090527.3, AC090607.5, AC090844.2, AC091564.2, AC091965.1,
AC092295.1, AC092810.3, AC092944.1, AC093249.2, AC093503.1, AC093512.1, AC093620.1, AC097358.2, AC098850.2, AC099524.1, AC100778.2, AC100778.3, AC100835.1, AC103724.3, AC103952.1, AC104123.1, AC104187.1, AC104662.2, AC105137.2, AC106028.2, AC108058.1, AC108134.2, AC110769.2, AC112220.2, AC112907.3,
AC114956.3, AC118553.1, AC127002.2, AC129492.2, AC129510.1, AC130371.1, AC132872.2, AC133550.3, AC133552.5, AC134349.1, AC134772.1, AC135048.3, AC135050.5, AC137590.2, AC137630.3, AC138207.4, AC139530.1, AC144450.1, AC145285.3, AC211476.2, AC233992.3, AC243571.2, AC243585.2, AC245014.3, AC245052.1,
AC254629.1, ACAD10, ACAD11, ACAD8, ACAD9, ACADL, ACADS, ACADSB, ACADVL, ACAP3, ACAT1, ACBD3, ACBD4, ACBD5, ACBD7, ACCS, ACIN1, ACKR2, ACLY, ACO1, ACO2, ACOT13, ACOX3, ACP1, ACP2,
ACP6, ACSF3, ACSL3, ACSL4, ACSM3, ACTB, ACTN4, ACTR10, ACTR3, ACTR8, ACVR1B, ACVR2B, ACYP2, AD000671.3, ADAM10, ADAM17, ADAM22, ADAMTS17, ADAMTS6, ADAP2, ADAR, ADARB2, ADAT1, ADAT2, ADAT3,
ADCK1, ADD1, ADD3-AS1, ADGRF3, ADGRV1, ADIPOR2, ADK, ADNP, ADO, ADPGK, ADPRM, ADPRS, ADRA1A, ADRA2A, AEBP2, AF111167.1, AF129408.1, AFF1, AFF3, AFF4, AFF4-DT, AFG1L, AFG2B, AFMID, AGAP3,
AGBL2, AGBL3, AGBL5, AGBL5-AS1, AGGF1, AGK, AGK-DT, AGL, AGO1, AGO3, AGO4, AGPAT1, AGPS, AGPS-DT, AGTRAP, AHCTF1, AHCYL1, AHCYL2, AHDC1, AHI1, AHI1-DT, AHSA2P, AIDA, AIG1, AIMP1,
AIRIM, AK1, AKAP10, AKAP13, AKAP3, AKAP8L, AKAP9, AKIP1, AKIRIN1, AKR1A1, AKT2, AL020996.1, AL020997.2, AL021878.2, AL022157.1, AL023803.3, AL031274.1, AL031432.3, AL031665.2, AL034428.1, AL049833.2, AL118558.3, AL132857.1, AL133551.1, AL136181.1,
AL136376.1, AL136982.7, AL137798.1, AL138762.1, AL138831.1, AL139099.4, AL139286.2, AL139384.2, AL139412.1, AL157813.1, AL157831.2, AL158835.2, AL160291.1, AL160411.1, AL161645.1, AL161729.2, AL161937.1, AL162171.1, AL162311.3, AL162386.2, AL162412.1, AL353708.1, AL353708.3, AL353771.1, AL354892.1,
AL355075.4, AL356441.1, AL356488.2, AL356859.1, AL358790.1, AL359182.1, AL359710.1, AL359878.1, AL360012.1, AL365436.2, AL392046.1, AL442128.2, AL512625.2, AL513211.1, AL589843.1, AL590787.1, AL592295.4, AL592494.2, AL627171.1, AL691403.2, AL731577.2, AL732314.6, ALAD, ALCAM, ALDH18A1,
ALDH1A2, ALDH1A3, ALDH1B1, ALDH1L1, ALDH3A2, ALDH3B2, ALDH6A1, ALDOA, ALDOC, ALG1, ALG10, ALG10B, ALG14, ALG2, ALG3, ALG5, ALG6, ALKBH2, ALKBH3, ALKBH8, ALMS1, ALS2, AMACR, AMD1, AMDHD1,
AMDHD2, AMPD3, AMZ2, AMZ2P1, ANAPC1, ANAPC10, ANAPC13, ANAPC16, ANAPC2, ANAPC4, ANAPC5, ANGEL1, ANGEL2, ANGPTL4, ANGPTL6, ANKAR, ANKEF1, ANKFY1, ANKIB1, ANKMY2, ANKRA2, ANKRD10, ANKRD11, ANKRD12, ANKRD13A,
ANKRD13C, ANKRD13C-DT, ANKRD17, ANKRD17-DT, ANKRD19P, ANKRD24, ANKRD26, ANKRD26P4, ANKRD31, ANKRD34A, ANKRD37, ANKRD40CL, ANKRD46, ANKRD54, ANKRD55-AS1, ANKRD7, ANKS1B, ANO10, ANO3, ANO6, ANO7, ANO8, ANP32E, ANTXR2, ANXA2,
ANXA2R, ANXA6, AOPEP, AP000347.2, AP000350.5, AP000769.2, AP001062.2, AP001160.3, AP001412.1, AP001432.1, AP001437.1, AP001972.4, AP002478.2, AP002893.1, AP003119.3, AP003306.2, AP005329.3, AP1B1, AP1G2, AP1S1, AP1S3, AP2A1, AP2A2, AP2B1, AP3B1,
AP3M2, AP3S2, AP4B1, AP4S1, AP5M1, AP5S1, AP5Z1, APBA1, APBA3, APBB2, APC, APEH, APEX1, APH1A, API5, APMAP, APOL2, APP, APP-DT, APPL1, APPL2, APTR, APTX, AQR, ARB2A,
ARCN1, AREL1, ARF1, ARF3, ARF4, ARFGAP3, ARFGEF2, ARFGEF3, ARFIP1, ARFIP2, ARFRP1, ARHGAP1, ARHGAP11B-DT, ARHGAP12, ARHGAP18, ARHGAP22, ARHGAP28, ARHGDIA, ARHGEF1, ARHGEF12, ARHGEF17, ARHGEF37, ARHGEF38, ARHGEF39, ARHGEF6,
ARHGEF7, ARHGEF7-AS2, ARID1A, ARID1B, ARID2, ARID3B, ARID4A, ARID5B, ARIH1, ARK2C, ARL1, ARL13B, ARL14EP, ARL2BP, ARL3, ARL5A, ARL5B, ARL6, ARL6IP1, ARL6IP4, ARL6IP5, ARL6IP6, ARL8B, ARLN, ARMC1,
ARMC10, ARMC2, ARMC7, ARMCX3, ARMH3, ARMH4, ARNT, ARPC1A, ARPC2, ARPC3, ARPC5, ARPP19, ARRDC3, ARSJ, ARSK, ART3, ARV1, ASAH2B, ASB13, ASB15-AS1, ASB6, ASB7, ASB8, ASCC1, ASCC2,
ASCC3, ASF1A, ASH1L, ASNS, ASNSD1, ASRGL1, ASXL1, ASXL2, ATAD1, ATAD2, ATAD2B, ATAD3A, ATAD3B, ATAD5, ATF1, ATF3, ATF6, ATF6-DT, ATF7, ATF7-NPFF, ATG14, ATG16L1, ATG16L2, ATG3, ATG4B,
ATG4C, ATG5, ATG7, ATIC, ATL1, ATM, ATN1, ATOSA, ATP10D, ATP13A1, ATP13A3, ATP13A4, ATP1A1, ATP1B3, ATP23, ATP2A2, ATP2B1, ATP2B1-AS1, ATP2B4, ATP2C2, ATP5F1A, ATP5F1B, ATP5F1C, ATP5F1D, ATP5IF1,
ATP5MC1, ATP5MC2, ATP5MC3, ATP5ME, ATP5MF, ATP5MF-PTCD1, ATP5MJ, ATP5MK, ATP5PD, ATP5PF, ATP5PO, ATP6V0B, ATP6V0D1, ATP6V0D1-DT, ATP6V0E1, ATP6V0E2, ATP6V0E2-AS1, ATP6V1A, ATP6V1B2, ATP6V1C1, ATP6V1D, ATP6V1E1, ATP6V1F, ATP6V1G1, ATP6V1G2,
ATP6V1G2-DDX39B, ATP6V1H, ATP8B1-AS1, ATP9B, ATPAF1, ATPAF2, ATR, ATXN1, ATXN1L, ATXN2, ATXN2L, ATXN3, ATXN7L1, ATXN7L3B, AURKA, AURKAIP1, AUTS2, AVL9, AVPI1, AZGP1, AZI2, B2M, B3GALNT2, B3GALT9, B3GNT4,
B4GALT3, B4GALT7, B4GAT1, B4GAT1-DT, B9D1, BABAM2, BAG5, BAG6, BAHCC1, BAIAP2, BANF1, BANP, BAP1, BARD1, BARHL1, BASP1, BAX, BAZ2A, BAZ2B, BBS1, BBS4, BBS5, BCAR3, BCAS3, BCCIP,
BCDIN3D, BCKDHB, BCL10, BCL11A, BCL2L1, BCL2L11, BCL2L13, BCL2L2, BCL2L2-PABPN1, BCL3, BCL6, BCL7B, BCLAF1, BCO1, BCR, BCRP2, BDNF-AS, BDP1, BECN1, BEND3, BEST3, BET1, BET1L, BHLHE40-AS1, BHLHE41,
BICD1, BIN1, BIRC2, BIRC3, BIRC5, BIRC6, BKGD, BLNK, BLOC1S1, BLOC1S2, BLOC1S4, BLOC1S5, BLOC1S5-TXNDC5, BLOC1S6, BLTP1, BLTP3B-DT, BLVRB, BLZF1, BMF, BMP2K, BMP2K-DT, BMS1, BMS1P4, BMS1P4-AGAP5, BNIP1,
BNIP2, BNIP3L, BOD1, BOD1L1, BOLA1, BORA, BORCS7, BORCS8, BPGM, BPHL, BPNT1, BPNT2, BPTF, BRAP, BRCA2, BRCC3, BRD10, BRD3OS, BRD8, BRF1, BRF2, BRIX1, BRK1, BRME1, BRMS1,
BROX, BRPF1, BRSK2, BRWD1P3, BRWD3, BSDC1, BSG, BTAF1, BTBD1, BTBD10, BTBD19, BTBD3, BTBD6, BTBD7, BTD, BTF3, BTF3L4, BTK, BTNL12P, BTRC, BUB1, BUB1B, BUB3, BUD13, BUD13-DT,
BUD23, BX284668.6, BX323046.1, BYSL, BZW2, C10orf53, C10orf88, C10orf88B, C10orf95-AS1, C11orf65, C11orf68, C11orf71, C12orf43, C12orf75, C12orf76, C13orf46, C15orf40, C15orf61, C16orf46, C17orf100, C17orf75, C18orf32, C19orf44, C19orf47, C19orf53,
C1D, C1orf105, C1orf174, C1orf50, C1orf52, C1orf53, C1orf74, C1QBP, C1QTNF1, C1S, C22orf23, C22orf46P, C2CD3, C2CD5, C2orf42, C2orf68, C2orf69, C3orf80, C4orf33, C4orf36, C4orf46, C5orf24, C6orf136, C6orf62, C6orf89,
C8orf33, C8orf44, C8orf76, C9orf43, C9orf72, C9orf78, CA2, CA5BP1, CA8, CAAP1, CAB39, CAB39L, CABIN1, CACHD1, CACNA2D4, CACNB2, CACNB3, CACTIN, CACUL1, CACYBP, CAD, CADM1, CAGE1, CALCB, CALCOCO1,
CALCOCO2, CALD1, CALM1, CALM3, CALR3, CALU, CAMK2D, CAMKMT, CAMLG, CAMSAP1, CAMSAP2, CAMTA2, CAND1, CANT1, CANX, CAP1, CAP1P2, CAPN10, CAPN2, CAPN7, CAPNS1, CAPRIN1, CAPRIN2, CAPS2, CAPZA1,
CAPZA2, CAPZB, CARD8, CARM1, CARMIL3, CARNMT1, CARS2, CASC3, CASK, CASP2, CASP7, CASP9, CASZ1, CAT, CATSPERD, CATSPERE, CAV2, CAV2-DT, CBFA2T2, CBFA2T3, CBFB, CBLC, CBLL1, CBLL1-AS1, CBLN3,
CBR1, CBR4, CBX1, CBX3, CBX6, CC2D1A, CCAR1, CCAR2, CCDC107, CCDC117, CCDC12, CCDC121, CCDC124, CCDC125, CCDC126, CCDC127, CCDC134, CCDC138, CCDC14, CCDC15, CCDC159, CCDC163, CCDC171, CCDC174, CCDC18,
CCDC183, CCDC186, CCDC191, CCDC200, CCDC30, CCDC32, CCDC34, CCDC38, CCDC39-AS1, CCDC43, CCDC47, CCDC51, CCDC57, CCDC59, CCDC66, CCDC7, CCDC77, CCDC78, CCDC86, CCDC87, CCDC90B, CCDC92B, CCDC97, CCDC9B, CCKBR,
CCM2, CCNA2, CCNB1, CCNB2, CCNC, CCNDBP1, CCNE2, CCNH, CCNK, CCNL1, CCNT1, CCNT2, CCS, CCSER2, CCT2, CCT3, CCT4, CCT6A, CCT6B, CCT6P1, CCT7, CCT8, CCZ1P1, CD101-AS1, CD274,
CD300LG, CD47, CD59, CD72, CDADC1, CDC123, CDC16, CDC20B, CDC25B, CDC25C, CDC26, CDC27, CDC37L1, CDC37L1-DT, CDC42, CDC42EP4, CDC42SE1, CDC50A, CDC50B, CDC5L, CDC6, CDC7, CDC73, CDCA2, CDCA3,
CDCA5, CDCA7L, CDCA8, CDH1, CDH13-AS2, CDH24, CDHR3, CDIN1, CDIP1, CDIPT, CDIPTOSP, CDK11A, CDK13, CDK19, CDK4, CDK5RAP1, CDK7, CDK8, CDKL1, CDKL3, CDKN1C, CDKN2AIP, CDKN2B, CDKN2C, CDKN3,
CDNF, CDON, CDPF1, CDS1, CDS2, CECR2, CELF1, CELF2, CEMIP2, CEMP1, CENPBD1P, CENPE, CENPF, CENPL, CENPM, CENPO, CENPP, CENPQ, CENPT, CENPU, CENPW, CEP104, CEP120, CEP126, CEP135,
CEP20, CEP250, CEP290, CEP295, CEP350, CEP43, CEP57, CEP57L1, CEP63, CEP70, CEP76, CEP83, CEP83-DT, CEP85, CEP97, CEPT1, CERS5, CERT1, CES2, CETN3, CETN3-AS1, CFAP20, CFAP210, CFAP221, CFAP251,
CFAP298, CFAP298-TCP10L, CFAP36, CFAP410, CFAP418, CFAP43, CFAP54, CFAP61, CFAP65-AS1, CFAP68, CFAP69, CFAP69P1, CFAP91, CFAP92, CFAP96, CFDP1, CFL1P1, CFL2, CFTR, CGGBP1, CGREF1, CGRRF1, CHAC2, CHCHD1, CHCHD2,
CHCHD2P5, CHCHD3, CHCT1, CHD1, CHD1L, CHD2, CHD6, CHD8, CHD9, CHERP, CHIC2, CHKA, CHMP1B, CHMP3, CHMP4B, CHMP7, CHORDC1, CHPF2, CHRAC1, CHRNA7, CHST14, CHSY1, CHSY3, CHTOP, CHURC1,
CHURC1-FNTB, CIAO1, CIAO2B, CIAO3, CIAPIN1, CIART, CIB4, CIC, CIDECP1, CILK1, CIMAP3, CIMIP6, CIP2A, CIPC, CIRSR, CISD1, CISD2, CIT, CITED2, CKAP2, CKAP2-DT, CKAP5, CKMT2, CKMT2-AS1, CKS2,
CLASP1, CLASP2, CLCN3, CLCN6, CLCN7, CLDN1, CLDN12, CLDN16, CLEC16A, CLGN, CLHC1, CLIC4, CLINT1, CLK1, CLK2, CLK3, CLN3, CLN5, CLN6, CLN8, CLN8-AS1, CLP1, CLPTM1L, CLPX, CLSPN,
CLTA, CLTB, CLUH, CMAHP, CMC1, CMC2, CMC4, CMIP, CMTM1, CMTM4, CMTR1, CMTR2, CNBD2, CNBP, CNDP2, CNEP1R1, CNGA4, CNIH1, CNIH3, CNN3, CNOT1, CNOT10, CNOT11, CNOT7, CNOT8,
CNPPD1, CNPY1, CNPY2, CNST, CNTD1, CNTLN, CNTNAP2, CNTRL, COA1, COA3, COA4, COA5, COA6, COA6-AS1, COA7, COA8, COASY, COG2, COG4, COG5, COG7, COG8, COIL, COL6A4P1, COLCA1,
COMMD1, COMMD10, COMMD2, COMMD3, COMMD3-BMI1, COMMD6, COMMD9, COMTD1, COPA, COPB1, COPB2, COPB2-DT, COPS2, COPS3, COPS4, COPS5, COPS7A, COPS7B, COPS8, COPS8-DT, COQ10A, COQ10B, COQ4, COQ5, COQ7,
COQ7-DT, COQ9, CORO1C, CORO7, COX11, COX15, COX16, COX17, COX18, COX19, COX4I1, COX5A, COX5B, COX6C, COX7A2, COX7C, COX8A, CPAP, CPB2-AS1, CPE, CPEB1, CPEB3, CPEB4, CPNE1, CPNE3,
CPNE4, CPNE8, CPOX, CPS1, CPSF1, CPSF2, CPSF3, CPSF4, CPSF6, CPSF7, CRADD, CRBN, CRCP, CREB1, CREB3, CREB3L4, CREBBP, CREBL2, CREM, CRKL, CRLF3, CRLS1, CRNKL1, CROCC, CROCCP2,
CROT, CRTAP, CRTC1, CRY2, CRYBB2P1, CRYBG1, CRYBG3, CRYGEP, CRYZ, CRYZL1, CRYZL2P, CRYZL2P-SEC16B, CSAD, CSDE1, CSE1L, CSE1L-DT, CSH2, CSK, CSNK1A1, CSNK1E, CSNK1G1, CSNK2A1, CSPP1, CSRNP2, CSTF1,
CSTF2, CSTPP1, CTDNEP1, CTDP1, CTDSP1, CTDSPL2, CTNNB1, CTNNBL1, CTNND2, CTPS1, CTR9, CTSA, CTSB, CTSC, CTSL, CTU1, CTU2, CU104787.1, CUEDC1, CUEDC2, CUL2, CUL3, CUL4A, CUL5, CUL7,
CUL9, CUTA, CUTC, CWC15, CWC25, CWC27, CWF19L1, CWF19L2, CXXC1, CXXC5, CYB561D2, CYB5B, CYB5D1, CYB5D2, CYB5R4, CYB5R5, CYBC1, CYC1, CYCS, CYLD, CYP1B1, CYP1B1-AS1, CYP20A1, CYP2R1, CYP4B1,
CYP51A1, CYP51A1-AS1, CYREN, CYSTM1, CYTH1, DAAM1, DAB1, DAB2IP, DACT3, DACT3-AS1, DAD1, DAGLA, DAGLB, DALRD3, DAP3, DAPK3, DARS2, DAXX, DBF4B, DBNL, DBP, DBT, DCAF11, DCAF12, DCAF13,
DCAF17, DCAF5, DCAF6, DCAF8, DCDC1, DCK, DCLRE1B, DCP1A, DCP1B, DCPH1, DCTN2, DCTN5, DCTN6, DCTN6-DT, DCUN1D1, DCUN1D5, DCXR, DCXR-DT, DDB1, DDI2, DDIT4, DDX1, DDX18, DDX19A, DDX19A-DT,
DDX23, DDX25, DDX27, DDX39A, DDX39B, DDX39B-AS1, DDX3X, DDX41, DDX42, DDX46, DDX47, DDX51, DDX52, DDX55, DDX56, DECR1, DEDD, DEDD2, DEF8, DEMA1, DENND2B, DENND2C, DENND4A, DENND5A, DENR,
DEPDC1, DERA, DERL1, DERL2, DESI1, DESI2, DET1, DFFA, DFFB, DGCR8, DGKD, DGKE, DGLUCY, DGUOK, DHDDS, DHFR2, DHODH, DHRS1, DHRS13, DHRS4, DHRS4-AS1, DHRS7, DHTKD1, DHX15, DHX29,
DHX30, DHX33, DHX35, DHX36, DHX40, DHX8, DIABLO, DIAPH1, DIAPH1-AS1, DICER1, DICER1-AS1, DIDO1, DIMT1, DIP2A, DIP2B, DIP2C, DIPK2A, DIRAS2, DIRC3, DIS3, DIS3L2, DISP1, DLAT, DLD, DLEU2,
DLG1, DLG1-AS1, DLG2, DLG4, DLG5, DLST, DMAC2L, DMAP1, DMGDH, DMTF1, DMTF1-AS1, DMXL1, DNAAF19, DNAAF2, DNAAF4, DNAAF4-CCPG1, DNAAF5, DNAH14, DNAH7, DNAI1, DNAI4, DNAJA1, DNAJA2, DNAJA2-DT, DNAJA3,
DNAJB1, DNAJB11, DNAJB12, DNAJB13, DNAJB4, DNAJB9, DNAJC1, DNAJC10, DNAJC11, DNAJC14, DNAJC16, DNAJC17, DNAJC19, DNAJC2, DNAJC24, DNAJC25, DNAJC25-GNG10, DNAJC27, DNAJC27-AS1, DNAJC30, DNAJC5, DNAJC7, DNAJC8, DNAJC9-AS1, DNAL1,
DNASE1, DNASE2, DNER, DNHD1, DNM1, DNM1L, DNMBP-AS1, DNMT1, DNMT3A, DNTTIP1, DNTTIP2, DOCK4, DOHH, DOLK, DONSON, DOP1A, DOP1B, DORIP1, DPCD, DPF2, DPH1, DPH3, DPH5, DPH5-DT, DPH6,
DPH6-DT, DPH7, DPP8, DPP9, DPY19L3, DPY19L3-DT, DPY19L4, DPY30, DPYSL3, DR1, DRAM1, DRAM2, DRAP1, DRC9, DRG1, DRG2, DSE, DSG2-AS1, DSN1, DST, DSTYK, DTD1, DTD2, DTL, DTNBP1,
DTWD1, DTWD2, DTX3L, DTYMK, DUBR, DUS1L, DUS2, DUS3L, DUS4L, DUSP11, DUSP12, DUSP18, DUSP19, DUSP26, DUX4L17, DUX4L18, DVL2, DYNC1I1, DYNC1I2, DYNC1LI2, DYNC1LI2-DT, DYNC2H1, DYNC2I1, DYNC2LI1, DYNLL1,
DYNLRB2, DYNLT1, DYNLT2, DYNLT2B, DYNLT4, DYRK1A, DYRK1B, DYRK4, DZANK1, DZIP3, E2F3, E2F5, E2F7, E4F1, EAPP, EBAG9, EBLN3P, EBPL, ECD, ECE2, ECH1, ECHDC2, ECI1, ECI2, ECI2-DT,
EDEM2, EDEM3, EDF1, EDN2, EDRF1, EDRF1-DT, EED, EEF1A1, EEF1A1P23, EEF1AKMT1, EEF1AKMT2, EEF1AKMT3, EEF1B2, EEF1G, EEF2K, EEFSEC, EEIG2, EEPD1, EFCAB12, EFCAB13, EFCAB7, EFEMP2, EFHB, EFHC1, EFTUD2,
EHHADH, EHMT1, EID1, EID2, EID2B, EIF1, EIF1AD, EIF1B, EIF2A, EIF2AK1, EIF2AK4, EIF2B1, EIF2B3, EIF2B4, EIF2B5, EIF2D, EIF2S1, EIF2S2, EIF3A, EIF3B, EIF3F, EIF3G, EIF3H, EIF3J, EIF3J-DT,
EIF3K, EIF3L, EIF3M, EIF4A1, EIF4A2, EIF4A3, EIF4B, EIF4E2, EIF4E3, EIF4EBP3, EIF4ENIF1, EIF4G1, EIF4G2, EIF4H, EIF5, EIF5A2, EIF5B, EIPR1, ELANE, ELAPOR1, ELAVL2, ELF1, ELF2, ELK4, ELL,
ELL2, ELMO1, ELMOD3, ELOA, ELOF1, ELOVL7, ELP2, ELP3, ELP4, ELP5, ELP6, EMBP1, EMC1, EMC1-AS1, EMC10, EMC3, EMC4, EMC7, EMC8, EME1, EME2, EMG1, EMG1-1, EML4, EML5,
EML6, EMSY, EMSY-DT, ENDOG, ENG, ENKD1, ENKUR, ENOPH1, ENOX2, ENPP3, ENSG00000004866, ENSG00000064489, ENSG00000100101, ENSG00000105793, ENSG00000111850, ENSG00000115239, ENSG00000116957, ENSG00000120709, ENSG00000124224, ENSG00000139323, ENSG00000140650, ENSG00000144455, ENSG00000144785, ENSG00000154874, ENSG00000156273,
ENSG00000158169, ENSG00000159216, ENSG00000163156, ENSG00000164053, ENSG00000164616, ENSG00000166848, ENSG00000167774, ENSG00000168852, ENSG00000170919, ENSG00000174840, ENSG00000175170, ENSG00000176124, ENSG00000178130, ENSG00000178636, ENSG00000180385, ENSG00000182621, ENSG00000184220, ENSG00000186301, ENSG00000186854, ENSG00000188002, ENSG00000188365, ENSG00000196096, ENSG00000196295, ENSG00000196605, ENSG00000196826,
ENSG00000197943, ENSG00000198948, ENSG00000200084, ENSG00000203321, ENSG00000203441, ENSG00000203546, ENSG00000205622, ENSG00000212127, ENSG00000212978, ENSG00000213160, ENSG00000214297, ENSG00000214900, ENSG00000215006, ENSG00000215067, ENSG00000215154, ENSG00000215447, ENSG00000215464, ENSG00000215878, ENSG00000218586, ENSG00000219298, ENSG00000220804, ENSG00000222439, ENSG00000223473, ENSG00000223635, ENSG00000223653,
ENSG00000223725, ENSG00000223734, ENSG00000223745, ENSG00000224032, ENSG00000224043, ENSG00000224157, ENSG00000224187, ENSG00000224358, ENSG00000224467, ENSG00000224616, ENSG00000224647, ENSG00000224897, ENSG00000225511, ENSG00000225864, ENSG00000225975, ENSG00000226200, ENSG00000226355, ENSG00000226419, ENSG00000226445, ENSG00000226644, ENSG00000226659, ENSG00000226856, ENSG00000227540, ENSG00000227543, ENSG00000227589,
ENSG00000227742, ENSG00000227775, ENSG00000227910, ENSG00000227911, ENSG00000227953, ENSG00000228144, ENSG00000228175, ENSG00000228265, ENSG00000228274, ENSG00000228293, ENSG00000228323, ENSG00000228327, ENSG00000228393, ENSG00000228432, ENSG00000228624, ENSG00000228782, ENSG00000228801, ENSG00000229291, ENSG00000229388, ENSG00000229766, ENSG00000229931, ENSG00000230021, ENSG00000230124, ENSG00000230185, ENSG00000230310,
ENSG00000230530, ENSG00000230641, ENSG00000230658, ENSG00000231120, ENSG00000231294, ENSG00000231304, ENSG00000231770, ENSG00000231840, ENSG00000232104, ENSG00000232610, ENSG00000232903, ENSG00000232912, ENSG00000233008, ENSG00000233058, ENSG00000233246, ENSG00000233328, ENSG00000233396, ENSG00000233437, ENSG00000233672, ENSG00000233797, ENSG00000234076, ENSG00000234233, ENSG00000234352, ENSG00000234685, ENSG00000234773,
ENSG00000235084, ENSG00000235121, ENSG00000235151, ENSG00000235237, ENSG00000235354, ENSG00000235411, ENSG00000235501, ENSG00000235944, ENSG00000236053, ENSG00000236136, ENSG00000236514, ENSG00000237021, ENSG00000237276, ENSG00000237301, ENSG00000237854, ENSG00000237879, ENSG00000237945, ENSG00000238058, ENSG00000238287, ENSG00000239969, ENSG00000240790, ENSG00000240875, ENSG00000241146, ENSG00000242073, ENSG00000242337,
ENSG00000242737, ENSG00000242759, ENSG00000243024, ENSG00000243300, ENSG00000244036, ENSG00000244479, ENSG00000244541, ENSG00000244573, ENSG00000244619, ENSG00000244879, ENSG00000245059, ENSG00000245322, ENSG00000245750, ENSG00000245904, ENSG00000245910, ENSG00000245958, ENSG00000246250, ENSG00000246560, ENSG00000247199, ENSG00000247324, ENSG00000248121, ENSG00000248275, ENSG00000248515, ENSG00000248807, ENSG00000248821,
ENSG00000248861, ENSG00000248925, ENSG00000249085, ENSG00000249141, ENSG00000249238, ENSG00000249407, ENSG00000249494, ENSG00000249572, ENSG00000249738, ENSG00000249740, ENSG00000249846, ENSG00000249852, ENSG00000250031, ENSG00000250264, ENSG00000250357, ENSG00000250519, ENSG00000250522, ENSG00000250600, ENSG00000250634, ENSG00000250666, ENSG00000250938, ENSG00000251131, ENSG00000251298, ENSG00000251445, ENSG00000251569,
ENSG00000253172, ENSG00000253390, ENSG00000253549, ENSG00000253603, ENSG00000253633, ENSG00000253695, ENSG00000253919, ENSG00000254483, ENSG00000254610, ENSG00000254678, ENSG00000254732, ENSG00000254860, ENSG00000254929, ENSG00000254966, ENSG00000255007, ENSG00000255104, ENSG00000255234, ENSG00000255236, ENSG00000255254, ENSG00000255292, ENSG00000255339, ENSG00000255439, ENSG00000255508, ENSG00000255663, ENSG00000256028,
ENSG00000256030, ENSG00000256100, ENSG00000256206, ENSG00000256377, ENSG00000256407, ENSG00000256500, ENSG00000256591, ENSG00000256632, ENSG00000256825, ENSG00000256861, ENSG00000256950, ENSG00000256966, ENSG00000257074, ENSG00000257135, ENSG00000257155, ENSG00000257433, ENSG00000257668, ENSG00000257767, ENSG00000257808, ENSG00000257921, ENSG00000258017, ENSG00000258186, ENSG00000258290, ENSG00000258311, ENSG00000258325,
ENSG00000258446, ENSG00000258466, ENSG00000258539, ENSG00000258568, ENSG00000258633, ENSG00000258653, ENSG00000258674, ENSG00000258677, ENSG00000258704, ENSG00000258728, ENSG00000258790, ENSG00000258881, ENSG00000258924, ENSG00000258957, ENSG00000258982, ENSG00000258999, ENSG00000259164, ENSG00000259167, ENSG00000259215, ENSG00000259251, ENSG00000259316, ENSG00000259467, ENSG00000259489, ENSG00000259522, ENSG00000259595,
ENSG00000259826, ENSG00000259867, ENSG00000259943, ENSG00000260000, ENSG00000260018, ENSG00000260093, ENSG00000260170, ENSG00000260173, ENSG00000260233, ENSG00000260274, ENSG00000260282, ENSG00000260342, ENSG00000260352, ENSG00000260404, ENSG00000260430, ENSG00000260493, ENSG00000260498, ENSG00000260565, ENSG00000260572, ENSG00000260608, ENSG00000260669, ENSG00000260702, ENSG00000260729, ENSG00000260735, ENSG00000260774
